# Human parechovirus 4 capsid protein 1C

Organism: Homo sapiens
Source: Enrichr library Virus-Host PPI P-HIPSTer 2020
Set type: human proteins that interact, or are predicted to interact, with a virus or viral protein
Resource: http://phipster.org/

Genes (9):
STAT3 CTNNB1 FN1 STAT1 NPM1 GRB2 ELAVL1 SRC VCAM1
